Cryptotis goldmani: curated Gene Ontology annotations
Source: UniProt-GOA
Evidence codes: ISS sequence or structural similarity

mitochondrial inner membrane (cellular component, GO:0005743)
- MT-CYB (Cytochrome b): located in, ISS
